Organism: Homo sapiens
Source: GeneSigDB
Tissue: Breast
Study organism: Human
Platform: Custom cDNA Array
Source paper: PMID 20101236, Table21

Genes (38):
- HACL2 (2-hydroxyacyl-CoA lyase 2)
- SLC9D1 (solute carrier family 9 member D1)
- PLEKHA1 (pleckstrin homology domain containing A1)
- ANKRD10 (ankyrin repeat domain 10)
- CDC16 (cell division cycle 16)
- UPF3A (UPF3A regulator of nonsense mediated mRNA decay)
- CARS2 (cysteinyl-tRNA synthetase 2, mitochondrial)
- GIPC1 (GIPC PDZ domain containing family member 1)
- CUZD1 (CUB and zona pellucida like domains 1)
- RAB20 (RAB20, member RAS oncogene family)
- CUL4A (cullin 4A)
- PSTK (phosphoseryl-tRNA kinase)
- BUB3 (BUB3 mitotic checkpoint protein)
- FGFR2 (fibroblast growth factor receptor 2)
- TUBGCP3 (tubulin gamma complex component 3)
- NDUFB7 (NADH:ubiquinone oxidoreductase subunit B7)
- BRD4 (bromodomain containing 4)
- SIPA1L2 (signal induced proliferation associated 1 like 2)
- ARHGEF7 (Rho guanine nucleotide exchange factor 7)
- TAF3 (TATA-box binding protein associated factor 3)
- USP6NL (USP6 N-terminal like)
- TACC2 (transforming acidic coiled-coil containing protein 2)
- NOTCH3 (notch receptor 3)
- IKZF5 (IKAROS family zinc finger 5)
- ATE1 (arginyltransferase 1)
- NSMCE4A (NSE4A component of SMC5/6 complex)
- DCUN1D2 (defective in cullin neddylation 1 domain containing 2)
- ZFAND1 (zinc finger AN1-type containing 1)
- GRTP1 (growth hormone regulated TBC protein 1)
- SYDE1 (synapse defective Rho GTPase activating protein 1)
- ACADSB (acyl-CoA dehydrogenase short/branched chain)
- PKN1 (protein kinase N1)
- ATP11A (ATPase phospholipid transporting 11A)
- SNX16 (sorting nexin 16)
- IMPA1 (inositol monophosphatase 1)
- PCID2 (PCI domain containing 2)
- ATP5F1C (ATP synthase F1 subunit gamma)
- DNAJB1 (DnaJ heat shock protein family (Hsp40) member B1)

Signature: Breast_Turner10_40genes_OverExpressed
Table 2. Genes that are significantly overexpressed when amplified Abbreviation: MWU  Mann–Whitney U-test.
